Organism: Homo sapiens
Source: Harmonizome dataset GeneRIF Biological Term Annotations
Set type: biological term
Association: gene-biological term associations from literature-supported statements describing functions of genes
Measurement: association by literature curation

Genes (30):
TCF7L2, CDH1, CDKN2A, TAS2R38, PGR, IGFBP3, ESR1, MSH2, RARB, NAT2, IRS1, MC4R, FADS1, FTO, IGF1, VDR, APC, CAT, DHFR, CHD1, SCGB3A1, APOA5, MTHFR, DRD4, MLH1,
SERPINE1, CYP1A2, MTR, PPARA, CCND2

Gene set: intakes
